Organism: Danio rerio
Source: Alliance of Genome Resources disease annotations
Evidence codes: IEA electronic annotation

Associated genes (3):
- scn1ba (sodium channel, voltage-gated, type I, beta a): implicated via orthology, IEA based on SCN1B (Hsa)
- scn1bb (sodium channel, voltage-gated, type I, beta b): implicated via orthology, IEA based on SCN1B (Hsa)
- si:ch211-225p5.8 (si:ch211-225p5.8): implicated via orthology, IEA based on SCN1B (Hsa)

Disease: Brugada syndrome 5
A Brugada syndrome that has material basis in heterozygous mutation in the SCN1B gene on chromosome 19q13.
Identifier: DOID:0110222
Synonyms: BRGDA5
Parent terms: is a Brugada syndrome
